Organism: Homo sapiens
Source: miEAA, miRWalk Pathways mature

microRNAs (63):
- hsa-let-7a-5p
- hsa-let-7b-5p
- hsa-let-7d
- hsa-let-7e-5p
- hsa-miR-1-3p
- hsa-miR-106b-5p
- hsa-miR-107
- hsa-miR-10a-5p
- hsa-miR-10b-5p
- hsa-miR-124-3p
- hsa-miR-125b-5p
- hsa-miR-128-3p
- hsa-miR-130b-3p
- hsa-miR-142-3p
- hsa-miR-148a-3p
- hsa-miR-148b-3p
- hsa-miR-150-5p
- hsa-miR-155-5p
- hsa-miR-15b-5p
- hsa-miR-16-5p
- hsa-miR-17-3p
- hsa-miR-17-5p
- hsa-miR-181a-5p
- hsa-miR-181b-5p
- hsa-mir-186
- hsa-miR-186-5p
- hsa-miR-18a-5p
- hsa-miR-192-5p
- hsa-miR-196a-5p
- hsa-miR-196b-5p
- hsa-miR-19b-3p
- hsa-miR-200c-3p
- hsa-miR-203a-3p
- hsa-miR-204-5p
- hsa-miR-21-5p
- hsa-miR-215-5p
- hsa-miR-22-3p
- hsa-miR-224-5p
- hsa-miR-26b-5p
- hsa-miR-27a-3p
- hsa-miR-27b-3p
- hsa-miR-296-3p
- hsa-miR-32-5p
- hsa-miR-320a-3p
- hsa-miR-330-3p
- hsa-miR-335-5p
- hsa-miR-34a-5p
- hsa-miR-375-3p
- hsa-miR-421
- hsa-miR-483-3p
- hsa-miR-484
- hsa-miR-504-5p
- hsa-miR-590-3p
- hsa-miR-744-5p
- hsa-miR-766-3p
- hsa-miR-802
- hsa-miR-877-3p
- hsa-miR-877-5p
- hsa-miR-9-5p
- hsa-miR-93-3p
- hsa-miR-96-5p
- hsa-miR-98-5p
- hsa-miR-99a-5p

microRNA set: hsa04080 Neuroactive ligand receptor interaction
